Organism: Homo sapiens
Source: Enrichr library Virus-Host PPI P-HIPSTer 2020
Set type: human proteins that interact, or are predicted to interact, with a virus or viral protein
Resource: http://phipster.org/

Genes (24):
- APP (amyloid beta precursor protein)
- BAG3 (BAG cochaperone 3)
- CDK2 (cyclin dependent kinase 2)
- CHERP (calcium homeostasis endoplasmic reticulum protein)
- CTNNB1 (catenin beta 1)
- EP300 (EP300 lysine acetyltransferase)
- ESR1 (estrogen receptor 1)
- FN1 (fibronectin 1)
- GRB2 (growth factor receptor bound protein 2)
- H2AC11 (H2A clustered histone 11)
- H4C1 (H4 clustered histone 1)
- MSN (moesin)
- NPM1 (nucleophosmin 1)
- PRPF40A (pre-mRNA processing factor 40A)
- SFN (stratifin)
- SGTA (small glutamine rich tetratricopeptide repeat co-chaperone alpha)
- TCERG1 (transcription elongation regulator 1)
- UBC (ubiquitin C)
- YWHAB (tyrosine 3-monooxygenase/tryptophan 5-monooxygenase activation protein beta)
- YWHAE (tyrosine 3-monooxygenase/tryptophan 5-monooxygenase activation protein epsilon)
- YWHAG (tyrosine 3-monooxygenase/tryptophan 5-monooxygenase activation protein gamma)
- YWHAH (tyrosine 3-monooxygenase/tryptophan 5-monooxygenase activation protein eta)
- YWHAQ (tyrosine 3-monooxygenase/tryptophan 5-monooxygenase activation protein theta)
- YWHAZ (tyrosine 3-monooxygenase/tryptophan 5-monooxygenase activation protein zeta)

Set: Human adenovirus E4 E2A DNA binding protein
